Gene list: regulation of translational initiation in response to stress
Species: Homo sapiens
Database: Harmonizome dataset GO Biological Process Annotations
Description: Any process that activates or increases the frequency, rate or extent of translation initiation, as a result of a stimulus indicating the organism is under stress. (Gene Ontology, GO_0043558)
Link: http://amigo.geneontology.org/amigo/term/GO:0043558
Set type: biological process
Association: gene-biological process associations from curated gene annotations
Measurement: association by literature curation

Genes (10):
- EIF2B4 (eukaryotic translation initiation factor 2B subunit delta)
- EIF2AK1 (eukaryotic translation initiation factor 2 alpha kinase 1)
- PPP1R15A (protein phosphatase 1 regulatory subunit 15A)
- EIF2B5 (eukaryotic translation initiation factor 2B subunit epsilon)
- EIF2B3 (eukaryotic translation initiation factor 2B subunit gamma)
- EIF2B1 (eukaryotic translation initiation factor 2B subunit alpha)
- EIF2AK4 (eukaryotic translation initiation factor 2 alpha kinase 4)
- EIF2AK3 (eukaryotic translation initiation factor 2 alpha kinase 3)
- EIF2S1 (eukaryotic translation initiation factor 2 subunit alpha)
- EIF2AK2 (eukaryotic translation initiation factor 2 alpha kinase 2)
